Biliary System Disorder
Homo sapiens, Enrichr library DisGeNET

Set type: genes associated with a disease
Resource: https://www.disgenet.org

Genes (11):
- TFF3 (trefoil factor 3)
- FOXP3 (forkhead box P3)
- ATN1 (atrophin 1)
- TP53 (tumor protein p53)
- CDKN2A (cyclin dependent kinase inhibitor 2A)
- TGFBR2 (transforming growth factor beta receptor 2)
- FCGR3A (Fc gamma receptor IIIa)
- MIR21 (microRNA 21)
- FCGR3B (Fc gamma receptor IIIb)
- DLAT (dihydrolipoamide S-acetyltransferase)
- CYP17A1 (cytochrome P450 family 17 subfamily A member 1)
